Mitochondrial swelling
Homo sapiens, Human Phenotype Ontology gene annotations

The mitochondrial matrix refers to the substance occupying the space enclosed by the inner membrane of a mitochondrion, which contains enzymes, DNA, granules, and inclusions of protein crystals, glycogen, and lipid. Mitochondrial swelling refers to an increase in size of the mitochondrial matrix. This phenomenon is thought to be related to a permeabilized inner membrane that originates a large swelling in the mitochondrial matrix. Mitochondrial swelling may distend the outer membrane until it ruptures.

Identifier: HP:0030774
Parent terms: is a Abnormal mitochondrial shape

Genes with this phenotype in their diseases (4):
- FH (fumarate hydratase): fumaric aciduria (OMIM:606812, 1/1)
- MYH14 (myosin heavy chain 14): MYH14-related peripheral neuropathy-myopathy-hoarseness-hearing loss syndrome (ORPHA:397744, frequent)
- LYRM4 (LYR motif containing 4): combined oxidative phosphorylation deficiency 19 (OMIM:615595, 1/2)
- TMEM126B (transmembrane protein 126B): mitochondrial complex I deficiency, nuclear type 29 (OMIM:618250, 1/1)
